# mantle zone of r6Ve

Organism: Mus musculus
Source: Enrichr library Allen Brain Atlas
Set type: genes expressed above or below the brain average in a brain structure
Resource: http://www.brain-map.org/

Up-regulated or higher (301):
Abca13 Abca4 Abca7 Acaa2 Acacb Acadsb Ace Acot4 Acrbp Adam32 Adamts3 Adamts1 Alpl Ankrd34b Apoo Aqp1 Arhgap29 Armcx5 Asb12 Asb14 Atg2a Batf Bcl2a1a Bmp10 Bpifc
Brca1 Brs3 C16ORF58 C1ORF146 C2ORF42 C3ORF20 C3ORF33 C4ORF47 C4ORF51 C8ORF82 C9ORF64 Ca14 Cables2 Catsper2 Cc2d1b Ccdc42 Ccdc61 Cd80 Cdc25a Cdnf Cep70 Chrac1 Chrnb1 Cldn1 Cldn14
Cldn2 Clec4n Cmc1 Cnot2 Col4a6 Comtd1 Csgalnact2 CST9L Cxxc4 Cyp2s1 Cyp7a1 Ddt Dis3l Dmxl1 Dnmt3b Dram2 Dusp28 Eci2 Efemp1 Eif2a Elovl7 Emp1 Enpp4 Esrrg Etfrf1
Fam161a Fancm Fbn1 Fermt3 Fgfrl1 Fmo5 Folr1 Foxr1 Frmpd1 Fzd4 Galnt12 Galntl5 Gas2 Gen1 Gga3 Ghrh Gimap1-gimap5 Gja3 Gjb3 Gne Gpaa1 Gpx2 Gsdmd H2az2 Hccs
Hectd3 Helq Hibch Hmx1 Hoxa2 Hoxa9 Hoxb2 Hoxc4 Hpdl Id1 Ido1 Il6 Ing1 Inmt Ipo8 Irak1bp1 Isca2 Itgb2 Itpr2 Jak3 Kbtbd3 Kcna7 Kcnd1 Kcnj1 Kcnj13
KIAA1919 Kl Klb Klf1 Klrd1 Krt5 Krt73 Kyat3 Lama1 Nrl Lgals3bp Lif Limd1 Lipe Lipt2 LOC100505478 LOC81691 Lpcat2 Lrrc52 Lrrcc1 Lsp1 Ly6d Ly75 Lyz1 Lyzl6
Mavs Mecr Mettl15 Mgmt Mier3 Cblif Mkks Mmel1 Mmp2 Mreg Mrpl10 Mrpl34 Msgn1 Msx1 Mxra8 Myo5c Naalad2 Naglu Ncr1 Ndp Ndst2 Nek9 Nfyc Nod1 Npb
Ocel1 Odf1 Ogdhl Or51e1 Or51s1 Osbpl7 Osm Otoa Otop2 Otx2 Pax7 Pax8 Pcdh9 Pcdhb5 Pcolce2 Pde12 Pdlim4 Pds5b Pdzd7 Phox2b Pigx Pkn3 Plcd4 Plekhn1 Pmel
Ppy Prkaa1 Prox2 Prss58 Ptger1 Ptprc Tns1 R3hdml Rasip1 Raver1 Recql4 Ric3 Rnase11 Rnf152 Rpp14 Rtel1 SAA2-SAA4 Saxo6 Scaper Scarf2 Scgb3a1 Sdr16c5 Sfrp1 Shc4 Siglec1
Slc15a4 Slc22a15 Slc22a8 Slc24a5 Slc28a3 Nat2 Slc6a16 SLCO1B3 Slco1c1 Smyd4 Sostdc1 Sox11 Spag4 Spr Stard9 Steap1 Stra6 Taar9 Taf5 Tas2r146-ps1 Tbata Tbc1d9 Tbx15 Tc2n Tcaf2
Tcirg1 Tcn2 Tekt5 Timm17a Tktl1 Tlr5 Tmem169 Tmem207 Tmem225 Tmem232 Tmem237 Tmem39a Tmem61 Tmtc3 Trat1 Trex2 Trim72 Trpm3 Trpv4 Trpv6 Tspan32 Tspo Ttc34 Ttr Txlng
Tyms Ube2r2 Ubfd1 Ubxn10 Ucp3 Upk3b Upp1 Uqcr10 Usp39 Usp8 Vamp8 Vasp Vwa1 Xkr8 Zan Zbtb49 Zc3h12c Zc4h2 Zcwpw2 Zfp341 Zfp654 Zfp69 Zkscan2 ZNF383 ZNF454
ZNF764

Down-regulated or lower (300):
Aco1, Ahsa1, Alas1, Aldh3a2, Anapc16, Angel2, Ap3m2, Api5, Apip, Aqp3, Arf3, Arid1b, Arid3b, Armc5, Arpc2, Astn1, Atg13, Atp11b, Atp6v0d1, B3galnt1, Bcl11b, Brox, Bzw1, C10ORF54, C12ORF10,
C16ORF91, C1ORF123, C6ORF62, Ca4, Cabp5, Cacna1e, Camk2a, Camk2b, Cav3, Cbx2, Cbx7, Cdh11, Cdh8, Cdk20, Cdk5, Chd3, Chd5, Ciao3, Cnot6l, Cnpy4, Comt, Cpne5, Cpne7, Cpsf7, Crls1,
Crtc2, Cry2, Csmd1, Ctxn1, Cyc1, Cyp46a1, Cyp7b1, Cyria, Dab1, Dapk1, Dapk2, Dcaf12, Dcaf7, Dctn6, Ddah1, Ddx39b, Dgkg, Dhfr, Dhx30, Dpf1, Dync1li1, Eef1b2, Eef1g, Efna2, Eif3m,
Elmo2, Enox1, Epha7, Epm2aip1, Ereg, Esco1, Evc, Exoc3, Exoc6, Exosc10, Exosc7, Fancb, Fbh1, Fbxo25, Fbxw11, Fbxw4, Fermt1, Fgd6, Fkbp1a, Flcn, Flrt3, Fos, Foxj2, Ftsj3, Fxyd7,
Fyn, Gabra4, Gabrb2, Gap43, Gas7, Gatd1, Gnao1, Gng4, Gpr26, Gpr83, Gps1, Hbs1l, Herc1, Hnrnpu, Hook1, Hpcal4, Hs2st1, Hspa1l, Hspa2, Iffo2, Ift38, Igsf8, Il13ra1, Il34, Itm2b,
Jph4, Kansl1, Katnal1, Kcnb1, Kctd16, KIAA1598, Klhdc4, Kras, Kri1, Lipc, Llgl2, Lmbr1, Lratd1, Lrrc3b, Lrrtm1, Lztr1, Macroh2a1, Mageb16, Mansc1, Marcksl1, Marveld1, Mat2a, Matn4, Mdfi, Med29,
Mef2c, Mettl8, Mical1, Mical2, Mis12, Mlf2, Mmp17, Mpo, Mprip, Mtif2, Mtmr9, Myt1l, Naa35, Nck2, Nedd4l, Nedd8, Nell2, Nipal2, Nob1, Nono, Npepps, Npy, Npy2r, Nsf, Nucks1,
Nudc, Nupr1, Nxph3, Oaf, Osgep, P3h3, Pank1, Parp8, Pcbp4, Pcdh1, Pcdhga12, Pcsk1, Pdzd4, Pecr, Peli1, Pgm2l1, Pigyl, Pkm, Plod2, Pnma2, Ppef2, Pprc1, Prkar2b, Prkg2, Prr12,
Prr14, Prrc1, Prss12, Pten, Ptgs2, Ptpru, Pum1, Rab24, Rab6a, Rasal1, Rchy1, Retreg2, Rflnb, Rfx3, Rhbdl1, Rnasek, Rnf180, Rnf2, Rorb, Rpl11, Rps21, Rps3, Rrp7a, Rtn1, Rtn4rl1,
Sar1a, Scn2a, Scn3b, Sdccag8, Selenok, Selenow, Senp2, Senp3, SERPINA1, Sgce, Sgcz, Sh3gl3, Sh3yl1, Sidt1, Slc16a13, Slc17a9, Slc18a2, Slc1a2, Slc24a3, Gda, Slc33a2, Slc36a2, Slc4a1ap, Sltm, Smpd4,
Snrnp70, Snu13, Sox2, Spats2l, Spink1, Sprn, Srpx2, Ssr3, Ssx2ip, Stt3b, Stx1a, Syngap1, Syt1, Syt17, Syt6, Taf12, Tafa3, Tbc1d13, Tecpr1, Tef, Tmbim6, Tmeff2, Tmem198, Tpsg1, Trafd1,
Trappc9, Trhde, Tspan10, Tspyl1, Tubg2, Txndc12, Ube2h, Ube2k, Unc5d, Vax1, Vmac, Vps33a, Vti1b, Wdr5, Wwp2, Xkr4, Yipf5, Zbtb2, Zbtb8b, Zdhhc4, Zfand6, Zfp207, Zfp608, Zmynd11, ZNF644
